paraventricular nucleus, rostral part
Mus musculus (genes given as human orthologs), Harmonizome dataset Allen Brain Atlas Adult Mouse Brain Tissue Gene Expression Profiles

Set type: tissue
Association: gene-tissue associations by differential expression of gene across tissues
Measurement: gene expression by in situ hybridization

High expression (881):
LY96, TRIM45, NAPEPLD, NEU2, GPR50, AMHR2, CAMSAP1, PUSL1, NDUFAF8, GRAP, KDELR2, RDH14, ZSWIM2, NTPCR, ZNF519, RBM14, CFAP45, GNAT1, TBC1D8B, AFP, APOA5, ART5, IFNE, TSPAN32, CLEC1B,
YOD1, MAK, EFCAB9, TMX4, MAPK15, SLC37A1, DAPL1, KRT8, TTLL8, ADRA2A, TAF4B, CCNC, LAPTM5, SETD5, SEMA6C, GOT1L1, TMX1, UCN3, DYNLRB1, PRRT4, HYOU1, NHLRC3, QPCTL, C5, ANKRD1,
ITGA8, CCL24, CGREF1, BLTP1, MARCHF7, CLCN5, ACADSB, DISP3, KCNK7, MINDY4, OIT3, SPATA24, AMY2B, LRRC72, THSD7B, MEMO1, GYS2, CEP170, DNAJB9, HUWE1, CYP2J2, OR8H1, MAP1S, TMEM222, RPL31,
ALDH4A1, ZNF280D, NEMP2, LRRC15, RS1, KCNQ1, DYNLT4, SIGLECL1, ZNF25, BIRC3, KDM5A, RSBN1L, CHRM5, DNAJC10, OXT, PDXK, GPLD1, CTXN2, EDNRA, GRTP1, NTSR2, SULT2B1, SLC33A2, GART, ESR2,
TRA2B, FRAT1, FAM20B, NMUR2, ABRACL, CREB1, EPO, ANGPT1, ERN1, ASCL2, NPHP3, EPCAM, PIGV, ATOH1, OTP, ATAD5, GPR101, VAX1, IFNLR1, HSPA13, CCDC82, SYNJ2BP, REV3L, SLC41A1, PSMB4,
HAP1, ADAM21, CSN2, SGMS1, ZNF407, EXOC3, ARHGAP4, ATG4A, PSEN1, FKTN, CNGA4, FXYD6, ADGRE5, RGS5, RCN2, BHMT2, CPA4, PRMT6, SLC13A5, TBCK, ASL, BAHCC1, CLIP2, TRHR, ELF1,
DAB2, CCDC78, COL22A1, EED, RPN1, CEBPA, SEC61G, MICOS13, ANKRD65, ADGRG1, N4BP1, PGRMC1, PPP1R14C, UMPS, TRAF3IP2, PRPF19, TWIST2, TM7SF3, PPP1R18, TACR3, PCDHA11, LRIT2, THAP4, GALR1, ATE1,
SLC13A1, PMCH, PSMG1, CD300LB, NKTR, MMP20, SAMSN1, TGIF2LX, PRMT1, C1D, IL27RA, PTP4A2, KCNMB1, ATP13A4, PNPLA1, MRGPRE, SLC29A3, ECE2, SLC5A12, TBPL2, PYROXD2, NGF, ALDOC, ANKRD2, TRIP6,
FGFR3, MTERF3, RRP7A, HCN3, CRTC3, CCDC180, MOSPD2, POT1, FIGN, CERS4, LIMK1, HCRT, CDH1, USHBP1, LRRC36, ARMCX1, ATXN7L3B, ALG6, B3GNT1, IFIT1, IQCB1, DARS2, PITHD1, NFATC3, LMBR1,
GLG1, CCDC146, TEX44, BLOC1S2, WSB1, ZFP57, AGMO, CUTC, ALOX15, RAB39B, SNAPC1, TENT5A, PNMT, SOD1, TNFRSF8, GNL3, SMARCA5, CSF3R, MZF1, POLDIP3, SRPK3, RIMKLB, GPR17, RXFP3, DNAH9,
RPS15A, FLT3LG, EPHB3, ITIH3, TMEM9, AHCY, TTC12, CAPRIN2, POPDC3, COMMD8, IGSF8, CNN2, TBC1D32, DEDD, NUP205, FHL1, SPTLC3, ATP8A1, FBXO10, ZC3H10, GUF1, BNC1, KLHL36, YY1, AIDA,
MRRF, PNMA5, SASH3, MDC1, GJA1, DOK2, TGDS, ZIC4, ARHGAP27, GNL3L, MUC15, ZMYM5, LIPK, FAM174C, TIA1, ALX3, PRKD3, NR5A1, IL13RA2, ACAP1, TMED10, MESD, ATP13A5, CLCA4, ULK3,
ICA1L, PSPN, HORMAD1, RAD54B, ALDH1A3, SIN3B, FSCN2, UQCC2, RAI14, CANX, EDC4, TIAL1, OPRM1, ANKRD24, ZPBP, MOSMO, CASKIN1, ALDOB, CAPN6, FGR, RSPH3, SARAF, SLC35B1, REST, SNAPC3,
HMBS, F8, PDGFRA, DICER1, MAP2K3, CD93, GPS1, MOV10, ARL4A, FGFRL1, IFT52, DEFB116, TMPO, BHLHE23, CYP21A2, SIM1, CRISP2, LSM12, IPO9, GLT6D1, TARBP2, NIPAL3, TMEM126A, AGPAT1, ANAPC4,
POU5F2, MYOCD, RDH10, KLHDC8B, NENF, SLC7A1, GET1, DKK2, MAJIN, UBE2H, SPAG16, BAK1, MAN2C1, C4orf33, RAB9A, NGB, OR5AR1, ALG5, PAPOLB, ORMDL1, TMEM175, MTNAP1, DNAH1, CBLN4, CHD1L,
SST, VKORC1L1, SLC17A9, ANKRD23, PRSS37, TLR9, DDX50, RPS11, GDPD3, CFAP43, TRAM1L1, NOVA1, CLPP, NYNRIN, CLCN7, RBM11, TRMT1, TNFRSF14, TIGD5, BANK1, MST1, ZCCHC18, PDZK1, PABPN1, LBX1,
PCDH18, FCRLA, BCL3, ABAT, ZNF91, AATF, PTBP2, PLA2G6, SYT4, UNC80, MAP3K21, TMEM52, TRO, C5orf34, ATG2B, SPAG7, ALG9, CFAP54, SETD4, LOC728392, SYCE1, PLCD3, DTYMK, LONRF3, RXFP2,
ZDBF2, CDK2, HM13, MAGEH1, VTI1B, KCTD10, COLEC10, CR2, MRNIP, CLEC12A, FAM229B, UBE3D, GTF2H3, ERO1A, DNAJC11, TXNDC17, ADAMTS1, TLL2, ASB15, OOEP, NONO, ANKRD27, GNAI2, USP22, ASTN1,
KCNIP4, XBP1, SENP7, KLF4, HSP90B1, DTNA, CDH4, OS9, PPWD1, ARHGEF40, MARCHF1, SNX14, ERP29, CPSF7, NLRC4, FOXJ1, CCSER1, GBP5, PRPF6, STARD3NL, INS, AVP, IL36R, SLC13A2, BUB3,
METTL25B, SLC1A4, MORC3, POFUT4, BCAM, AKR7A2, GALNS, DNAI3, ASPM, FAH, RAB5C, GNS, PTBP1, SPCS2, SEC61B, OPRK1, RHBDD2, UBL7, AKAP8, PXYLP1, PKD2L2, POC1B, PDSS1, IFT172, RPS6KA4,
NOG, C1orf54, GRM6, VPS33A, VSIR, ZSCAN20, DPYS, AGBL3, SWSAP1, RRM1, RGS11, SPEF2, MYEF2, PRKRIP1, POLR1D, DYNC2H1, MYCBP2, CHEK2, SELP, BMP10, TSLP, NEK8, TMEM54, RWDD3, RCN1,
CD38, COL4A3, USP29, GPX3, NEURL3, SAR1A, STX3, SRP72, RPS2, NALCN, SNX22, DNAJC16, MBD6, TAS1R1, NIPSNAP1, TSLIG2, NRSN1, PRMT2, WTIP, PARM1, MAGOHB, SSR4, EXOSC6, ALDH3B1, RNF186,
ASB4, GRPR, ABCD1, IMMP2L, MYD88, PROM1, TMEM176B, ADCK1, CDC14B, ATP6V1C1, ZBTB5, NAA20, GAL, RPL10, ZNF667, PRPF4, RAC3, GPR146, DOHH, ECT2, CSPG4, MAGEL2, NDUFA5, FBXO43, INTS3,
EMP1, C14orf39, ELP2, CYYR1, CIMAP2, WDR86, PEMT, CADM1, CBX7, HPRT1, GLB1L, ODAD4, PTGER1, KIAA1328, TGFB1, SRCAP, PTH1R, GABRQ, CYC1, FAM120C, POLE3, SLC49A4, DNAH14, AK2, RP1L1,
USP37, CLPSL2, F2RL2, KCNA5, ZFP64, CALCR, LAMA4, DNTT, PGRMC2, BEX1, NNAT, MAD1L1, KMT2E, ZFYVE16, ECI2, SURF4, FGGY, SEC61A2, CYP1A1, ZC3H14, LGALS12, OGFOD1, PACC1, SLF1, WIPI2,
VAPB, CLCA2, DPH2, OR8D4, GABRG3, RPL27A, CR1L, TMEM258, SLC44A2, IGSF6, MRGPRX3, TTC27, ZMYM4, HERC2, UBE2E3, RIPK2, ZMYM3, ARVCF, WRNIP1, DONSON, UPK3B, GAD2, DNASE1L3, OBI1, EBPL,
TH, TMEM87B, TMEM106B, PRAP1, HTT, PKD1L1, CHORDC1, PRPSAP2, NKAPD1, BCL10, FAM220A, TEDDM1, CLDN5, ZNF639, FKBP11, OPTC, C3orf18, SLIT2, MRPS34, TNRC6B, PUS7, CMA1, SGSM1, FNDC9, INTS8,
ADSS2, ARG2, KANSL2, AGBL2, ZNF267, PLOD2, RPS12, CDHR2, RSPO1, MCM3, ZMYND10, TPO, BTNL2, TPMT, KLKB1, CHID1, ZNF692, IFT70A, FIS1, CERS5, ADAM30, CDH16, RPL11, LHFPL2, NLRP3,
IFT27, C18ORF21, ISL1, IL33R, IGSF1, OR2T1, MACROH2A1, RAB2A, TMEM67, UFL1, CDH5, GRAMD1A, ALOX12, PCSK1N, RPL35, ACVR2B, SPMAP1, FOXD4, HBS1L, P2RY14, P3H3, SRFBP1, ADH4, PCDH17, UGDH,
CD200, NR0B1, TJAP1, KLHL14, CLK1, KPLCE, SLC35A4, SEMA3D, FEZF1, TACR2, GPM6A, IFI44L, ABHD8, CCL17, DHRS9, NLGN3, SFXN1, AASDHPPT, RPN2, PYGL, TMOD3, AMT, FCGR2B, ICAM1, FAR1,
ADCY7, FER1L5, GPR171, PPP6C, RMDN1, POLR1H, NFS1, ARHGAP19, LOC100507656, GLP1R, RETREG1, PTGR2, NOB1, NUP210, RBBP6, RHBG, GTF3C2, TMED3, SSR1, HPF1, LRRC46, NSG2, PEX12, OR56A3, FLCN,
CHRNA2, CD99L2, SIX3, CRYL1, ASIC3, PRELID1, SAMHD1, DYDC2, MARCHF3, SCRG1, BAIAP3, ASCC3, VWC2, FGF14, YJU2, GPALPP1, C1S, SLC10A1, HSPA5, EGFR, PIAS4, GPR139, SAV1, SCAP, CDH18,
LSM3, CSPP1, COL4A4, TRIL, N4BP2, SZRD1, PGAP1, LFNG, CHD8, SPX, LY6H, BEX4, CUBN, RAB3GAP2, RPL21, GALR2, SLF2, ATPAF2, KLHL18, BTLA, SPINT2, CD163, TRMU, PLEKHA8, NUDCD1,
RAB27B, LCA5, RBM45, ONECUT1, CFAP100, ITGA2B, HINT2, EPS8L2, FGF23, MORF4L1, SYT5, POLB, RDH12, ACIN1, TUBGCP3, NDUFA2, KIF11, LGALS8, SLCO6A1, ZFR, RABIF, DDX3Y, HMCN1, ANAPC5, FRMPD2,
CAPS2, YWHAG, NPEPPS, TMED1, DEPTOR, TRIM44, C19orf44, HAUS6, AMIGO3, CHMP2A, SSH3, HESX1, KLK12, TRAPPC14, TTPA, PCSK1, ESR1, SPTA1, ALK, CISH, SNX33, GSX1, PTPN11, MLST8, SLC6A19,
GRIK1, ADAMTS12, OSBPL9, HECTD4, MS4A8, SLC7A5

Low expression (703):
PRKD2 UBE2B ITGB4 POP1 CBY2 CCDC93 HSPB1 CLIP1 CPA2 RAB11B ACSM4 GBGT1 MFSD8 FAF1 ZBTB43 PRXL2C HMGCL KLHL6 OSR1 HLTF UNC50 MZB1 HOATZ TAS2R14 CYB5D2
SLC46A1 ERF RXFP4 SMAD6 EXOC2 FAM219B OCSTAMP SPECC1 ARL6IP6 CCDC174 IER5 ZNF710 MYO5B TBC1D22A NETO2 PXMP4 SERTAD3 HSD17B1 TMEM42 MAMDC2 AADACL4 C19orf67 PABPC1L A4GNT POLR2H
FKBP7 PLSCR5 MKNK2 ZDHHC3 RTL4 RNF181 TBR1 ATG14 SLC37A4 RNF182 PDLIM4 TMEM253 NAPRT FSIP1 BHLHA9 TTLL6 IGFBP6 DIO3 ZAR1 KLHL31 PHLDA2 APOBEC2 TRIM38 MRPL46 MAN2A2
PABPC1 GPR150 HYAL2 CLEC12B USP42 ARMC3 MAGEB18 CTBS OAZ3 VNN1 GNA13 ERICH6B LAMTOR3 NIPBL FBXW9 LRRC56 RBPJ MMP2 POLR3G ACTRT2 PLPP6 GPR18 MLXIP C11orf86 ADTRP
BRI3 OSM KLC3 REN ACBD6 SGMS2 HSPB2 POLR1B CABCOCO1 BRPF1 PSENEN MYBPHL ARHGEF19 S100A14 SPATA3 DNAI1 SPIC MARK2 PEX26 CCDC157 ABCA6 C16orf86 ADRA1D CLEC4F INTS6L
ZWILCH BAZ1A CPLX3 SNX17 IKZF5 RAB23 ECM1 SAXO4 UBA1 PTPRE ZNF22 IMP3 NCF1 LOC646862 MAN2A1 TAF2 FBXL14 ARAP3 SOAT1 TMEM60 GUCA2A STAB2 AUNIP RBM46 PLA2G4B
C1QTNF5 FUT1 LRRK1 SESN2 ASGR1 SYTL1 ZC3H4 HAPLN1 APOA2 SLC22A25 RPF1 PRKAG3 ZBTB18 C9orf43 CD40LG ERI2 HOXD1 MYOC SLC41A2 B3GNT3 TATDN1 LACTB GTF2E2 TRIAP1 FANCA
MUTYH PDZK1IP1 OPA3 CENATAC PSD4 RRP1B ESCO2 TNFRSF25 B4GALNT3 IL31RA SLC35G1 ARHGAP15 TRDMT1 MRE11 TGFBR3 KLHL27 UEVLD TTC23 BIN1 WDR19 GARIN2 TBP TCAF2 CFAP251 DOK4
SKIC3 TUSC1 GCDH CDCP1 ESF1 EFL1 CCNI EQTN MPP7 ZNF316 PDGFB TDRP SLC36A3 SPAG9 DEPDC1 PTCD3 PYROXD1 STX19 ANKLE1 ZNF282 TCF20 SF3B3 PGAP3 COL8A1 XPOT
MCU RTF2 SLC30A8 POMT1 GPR143 DUOXA2 SF3B5 ZBTB45 DLGAP4 TMED5 NPR3 AHNAK2 TFDP2 C15orf61 PLK1 TNNI2 DLGAP2 SMAD3 SEMA3E RANBP17 POLR1F SOCS4 OR2C1 XYLB TSFM
SUCNR1 ZBTB25 PIN4 TRIM71 RAB19 PCDHGA6 LALBA SUN2 CXCR6 SLC28A1 LRRC39 GATA6 PRKCI RPA3 MAP1A PTAFR HOXB9 PSMD10 TMC5 CDX4 GNB5 S1PR4 SHB JPT2 MRPL24
FBXO31 ACTL7A TMTC2 TAAR2 SYNDIG1L DIRAS2 TMED7 TTC9 RBM28 REPS2 RNF4 CFAP70 GRINA LYSET SLC12A8 C1orf56 TMEM102 TAF5L OTUD6B BACC1 FAM3B SLC4A10 GBP6 PLEKHD1 LPCAT4
TNFSF12 RRAGD APOBEC4 DNA2 ABCC1 FGD4 RECQL OSTF1 GDNF PRRG1 MRPL33 RAMAC SLC7A2 APOA4 GARIN5B KCNK6 RNMT CDK5 RAP1GDS1 MRPL55 ROBO4 ETV1 ACTR6 CCL13 P2RX4
ZNF474 OTOP1 SCN1B PSRC1 RAB7A CSGALNACT1 UBR7 LZTS1 TEX12 ACTC1 PTER ASPRV1 MIB2 DCP2 SLC35D4 PDZD8 TAFA4 PRM3 INSYN1 TRAF3 C19orf18 NLRP6 SIAH2 RBPJL EIF5B
PCGF3 GPD1 TBXA2R LCAT MRO MAGEA10 SLC13A4 ALG1 CYP39A1 FBXL9P TEP1 APAF1 DEF6 ATG4C SLC26A4 PLEKHO1 ENO3 TMEM135 C6orf163 ZNF174 TAP1 OTC HEATR3 NHP2 FLNC
IGF2BP2 BZW2 NPM2 SRPK1 UBE2G1 SPTY2D1 GGT6 FBXO2 LOC100505767 KIF17 MRPL16 TIPRL OVOS2P STYK1 MED30 MYO6 GPR157 CFAP91 CD7 SLC37A2 ZIK1 AMER1 GK TGFBR2 PEBP1
ANG KLHL12 CAV2 VTI1A BCAS2 ETV3 STAT5A DNM2 CPN2 MSH3 THEM6 DPP7 TRAK1 ZSCAN12 PTGES NIFK LYPLA2 PCDHAC2 TSLIG3A OR6K2 TMEM81 CHIT1 PFN3 METTL4 UMODL1
LPIN3 NDUFV1 UTS2R DOK1 ZNF580 IPPK C8B KPNA4 MICU1 PORCN USB1 PHF10 MTHFD1L FLT4 WDR73 TOB2 SLC25A53 BRAF TPX2 CRB2 ITPKA BAZ2A TAS2R38 TBX22 HOXD12
HAUS7 ST3GAL6 CDKN3 KATNIP CELSR2 ZC3HAV1 NPAT ATP6V1G3 CFL1 NUP62 TMEM177 SETD7 BNIP1 TMEM116 PINX1 ANKRD33B CHD9 ZNF526 BRCC3 CD14 ENTPD7 ERBB3 SPRY3 SP7 PRADC1
OR6B1 RBAK SFTPD PTPMT1 OR1L8 ACTA1 UTP14A RAB3IP CEP76 RBM20 POU2F3 FHIP1A KCNAB3 DDIT4 CCR8 SCN4B FAM228B WFIKKN1 SAP30L NRG3 HDLBP MARCHF10 CD2 MKKS HNF1B
CLN8 BOLA3 MAX CD79A RNF19A DNAJC28 CFAP53 HOXB5 HOXA6 PCCB NR6A1 GJB1 SF3B4 LYST CD226 BUB1 RIPK1 S100A3 ASCC1 SCMH1 MAD2L2 FBXO27 SEC14L4 SPMIP5 PYGO2
SNAP23 SOFU1 GAPDHS MRPS6 KDM7A LRP4 IL10RA BTBD16 F13B B3GNT4 KLHL41 EGR2 CAMK2G ARC UPK1B PNPT1 UPK2 SPTB RABGEF1 CCNA1 SLC16A1 ATXN7L3 SLCO5A1 BCL2L15 PGAP6
CIPC USP15 TRNAU1AP SIGMAR1 PRDM15 CACTIN ZNF613 GTF2A1 HNRNPH2 LMTK2 ABLIM2 RASSF3 HK3 ORAI2 POLR2J DMAC1 TUFT1 LGI2 CKM SPATA18 ZBTB48 DCUN1D3 LRRTM3 ADGRF3 TCEAL5
CELA2A GATB MBD1 ADRB2 WDR36 NOL8 DTX4 BMP6 AIRE IRF4 SLC26A9 GLCCI1 STMND1 KPNA6 NFATC4 HOXC8 SLC7A6OS DDX27 LATS2 BMP1 JARID2 IRF2 INSM2 C9orf50 PRKCB
WDR44 KRT71 ANKIB1 ADAMTSL5 GINS3 LDHC SPATA19 POP7 LRRC20 HOXD3 IL11RA EPOP MFAP1 CRISPLD2 SMIM1 LATS1 DDX49 ACOX2 ABCA5 YEATS4 MYBL2 ATP5MJ ATP2B2 HTRA3 ANKRD12
TVP23A DDX19A MCM5 VAMP8 PYCR1 NUMB ECRG4 SEPTIN12 MAP7D1 LAMTOR1 ANXA6 ZNF367 NHSL1 PDHB PEX5L PLAG1 LDLRAP1 CIITA GANC ABCG1 CUL9 TMA16 MLXIPL THOC2 MLIP
TLCD3A ICE2 DFFA RFT1 WDR70 TRAF2 RASA3 PDE6A NCOA2 RCOR1 FPR2 SHARPIN MAP1LC3A TP53INP2 SLC25A46 HS6ST1 TNNC1 ANKRD29 C8orf33 FAM163A LTB MBLAC2 PPP1R14D DVL3 ORC1
ARHGAP10 LYSMD2 DPM2 TRIM47 LAMP5 FCAMR LYPD8 MINDY2 CRYGD ZNF770 CCR1 ST8SIA5 TALDO1 CCNB2 COPS9 CLMB PACSIN3 NCAPD2 POFUT1 IL9R TFIP11 NAPSA ATP2A2 C1QTNF12 OGDHL
ZNF469 IFT20 DMRT2
